microRNA set: AADN04001195.1
Species: Gallus gallus
Database: miEAA, miRBase Chromosomes precursor

microRNAs (1):
gga-mir-7478
